Organism: Schizosaccharomyces pombe
Source: Gene Ontology annotations
Aspect: cellular component
Evidence codes: IBA biological aspect of ancestor; IDA direct assay; IEA electronic annotation; IPI physical interaction

Genes annotated directly (5):
- mip1 (WD repeat-containing protein): part of, IDA PMID:17046992; IDA PMID:17261596; IPI PMID:18076573; IDA (existence overlaps cellular response to nitrogen starvation) PMID:22645648; 2 more
- tco89: part of, IPI PMID:18076573; IDA (existence overlaps cellular response to nitrogen starvation) PMID:22645648; IEA
- tor2: part of, IDA PMID:17046992; IDA PMID:17261596; IDA PMID:18076573; IPI PMID:18076573; 2 more
- wat1 (TOR complex subunit Wat1): part of, IDA PMID:17046992; IDA PMID:17261596; IPI PMID:18076573; IEA; 1 more
- toc1 (Tor complex Tor2-interacting protein 1): part of, IPI PMID:18076573; IPI with tor2 PMID:18076573

GO term: TORC1 complex
A protein complex that contains at least TOR (target of rapamycin) and Raptor (regulatory-associated protein of TOR), or orthologs of, in complex with other signaling components. Mediates the phosphorylation and activation of S6K. In Saccharomyces, the complex contains Kog1p, Lst8p, Tco89p, and either Tor1p or Tor2p.
Identifier: GO:0031931
Synonyms: nutrient sensitive complex; rapamycin and nutrient-sensitive TOR complex; TOR complex 1; TORC 1 complex; TORC1
Parent terms: is a TOR complex
